Organism: Mus musculus
Source: miEAA, GO Annotations indirect mature

microRNAs (18):
- mmu-miR-302b-3p
- mmu-miR-5127
- mmu-miR-302d-3p
- mmu-miR-1896
- mmu-miR-1971
- mmu-miR-302a-3p
- mmu-miR-434-3p
- mmu-miR-378a-3p
- mmu-miR-1981-5p
- mmu-miR-291a-3p
- mmu-miR-295-3p
- mmu-miR-3470b
- mmu-miR-105
- mmu-miR-294-3p
- mmu-miR-5125
- mmu-miR-150-5p
- mmu-miR-3110-5p
- mmu-miR-3087-3p

microRNA set: snRNA pseudouridine synthesis (GO:0031120)
